# TAOK2 (TAO kinase 2)

Organism: Homo sapiens
Source: KEA3, GTEx.coexp library
Content: genes co-expressed with the kinase across GTEx samples

Co-expressed genes (300):
MAGEC2, SPATA20, EP400P1, NPDC1, LENG8, MOK, CSRNP2, ARHGEF11, DIPK1B, FBRS, MSI1, TMEM94, CPSF1, SPPL2B, INTS1, SAFB2, GSTM3, NASP, ATG13, EHMT2, MT-ND3, FBXO15, SUGP2, AZIN2, ATG4B,
CAPN11, PRDM9, ASZ1, RHOT2, INPP5E, EGFL7, PIK3R3, DDX25, TDRD5, KASH5, LRRC37A3, PARP6, CEP131, IFT140, TAF1C, KLHDC9, MYO7A, BRAT1, ZMIZ2, TEX101, EWSR1, SCAND3, SBF1, MC1R, CCDC74B,
PRRC2A, ZNF177, MAGEB4, GRIPAP1, TSPYL2, PLCH1, ATXN2L, MEPCE, AP2A2, ZFHX2, DNAH1, MATCAP1, BRD8, SNAPC4, FAM153A, WDR93, LMBR1L, ARHGAP33, INTS3, NOL4L, ABCA17P, RBM6, NOVA2, FKBP6, CDK9,
PTDSS2, C20orf96, SLC35G2, GNL1, CCDC157, RETREG2, CIC, TSC1, ZNF875, MXD4, NPAP1, DHX30, STK31, CFAP99, SRSF12, ANHX, TRIM71, PIGQ, PPP6R2, MAPKBP1, SZT2, TEX14, GIGYF1, TRIM17, DCAF4L2,
POLR2A, IFT122, SYCP3, DDX5, HNRNPA2B1, CCDC183, TBCD, CCDC180, MDH1B, ANKRD19P, MEIOSIN, BAZ2A, LINC02367, TOPAZ1, CCDC24, C5orf47, GRIK5, DAZL, CAPN10, BSDC1, FAM153B, LRRC73, TDRP, NAALAD2, SYMPK,
PASD1, MELTF-AS1, CCDC40, POMT2, RFX4, DNALI1, MOV10, IFT172, PHC1, ZNF638, KCTD19, SYCE1, EGLN2, L3MBTL1, TSC2, PRKRIP1, SYCP1, KIF17, DMTF1, TUBGCP6, EZHIP, PLCG1, MOV10L1, DNAI1, CCAR2,
LINC01019, SLC9C2, WNK3, SF1, SHANK3, SSX3, TAF7L, SLC7A4, SEPTIN14, MAGEA4, CHTF18, KCTD13, TSPYL6, ZCWPW1, TLCD3B, SRRT, PRR19, CMTR1, DMRTC2, DZIP3, LRRC56, CSNK1G2, IVNS1ABP, SH2B1, FBF1,
CLCN6, CNTROB, RNASE1, S100PBP, HDAC6, ANKRD30BL, STK11IP, CFAP298, TDRD10, MBD1, MAJIN, ABCD4, MAGEB2, BRD2, DBF4B, AKAP8L, GIT1, HIC2, ACTL8, ZNF541, EDC4, DENND6B, CCDC154, SCNN1D, DEFB123,
TDRD12, GGA1, DNHD1, PHF1, ZBTB46, WDR90, EXTL3-AS1, FUS, TCAM1P, CCDC181, ADAD2, FAM184A, PDXK, BSCL2, SHE, TDRG1, MAGEB1, STRADA, STRN4, DNAL4, CLEC16A, REXO1, STK36, TDRD6, PRR23A,
PABPN1, CRAMP1, ANAPC2, MAGEC1, POMT1, SETD1A, SIN3B, TTC21A, TCEA2, WDR97, RADIL, CCDC74A, SPTAN1, PILRB, TMEM259, POGZ, MAPK11, FAM193A, CDK20, ABCB9, FAM153CP, DGKE, MDC1, ANKRD54, CCDC178,
SPATA33, QRICH2, IQCE, SYNGR4, ZNF711, DNAJC5G, PWWP3A, SMC1B, ISYNA1, TOMM34, AP2B1, TRPC5OS, BRF1, RBMXL3, CCDC172, KAT2A, BAP1, MAN2C1, CATSPER2, DMRT1, MIR9-3HG, PRAME, CEP164, LRRC27, OTUD3,
MEIOB, FAM135B, WHRN, GPR137, LIN28B, SDK2, PITPNM2, DOT1L, SUPT5H, DPY19L2P4, MT-ND4L, TSNAXIP1, SEC31B, ANGEL1, MT-ND2, SYCP2, RHOXF1, FMR1NB, RNF17, LINC02610, SLC52A3, NISCH, LRCH4, STPG1, UPF3A
